Organism: Homo sapiens
Source: miEAA, miRPathDB GO Molecular function mature

microRNAs (3):
- hsa-miR-1276
- hsa-miR-196b-5p
- hsa-miR-6835-3p

microRNA set: ligand-gated calcium channel activity
